Intelligence
Homo sapiens, DisGeNET, all sources

UMLS: C0021704
Class: Mental Process

Score 0.1 to 0.3 (645):
AANAT ADAR ADCY2 AP2B1 APBA1 TRIM23 RHOA RERE ATP2A1 ATP2A2 ADGRB1 BMPR2 BNIP3L C2 CACNA1C CACNA1D CACNA1E CACNB2 CALU RUNX1T1 CD19 CDC42 CDH2 CDH9 CENPE
FOXN3 CHRNA3 CKB CKM CLCN2 CLN3 ABCC2 COL11A1 COL16A1 CPN1 CSE1L CTNNA2 CUX1 CYP2D7 CYP21A2 DAG1 DBN1 DCC DOCK2 DPP4 DPYD HBEGF EFNA5 CELSR3 ELAVL2
EPHA3 EPHA5 ERBB3 ERBB4 ERG ESR2 ESRRG EXT1 FOXO3 XRCC6 GABRA2 GAD1 GPD2 GPM6A GPR26 GRK6 GRIA4 GRID2 GRM3 HCRTR1 HTT HFE HLA-A HLA-B HLA-L
IGFBP7 ITIH1 IVD KCNB1 KCNC2 KCNJ3 KCNN2 KLC1 AFF3 LYL1 MAN2A1 MAP4 MAPT MEF2C MGAT3 AFF1 MSH5 MSRA TRIM37 MYH11 MYLK MYO6 NAGA NCAM1 NDUFA2
NFIB NFIX NOVA1 NPAS1 NPC1 NRGN NRL NSF NTRK3 FURIN PALM PAM PAX5 PCK2 PDE1C PDE4D GATB PHF2 PLCL1 SEPTIN4 POU3F2 PPP3R1 PRKAG1 PRKAR2A PRKAR2B
PRKD1 PROS2P PSMA5 PTCH1 PTGER3 PTPRF PTPRK PTPRN2 PTPRO RAP1A RARG RBL2 RBMS1 RNF4 RORA RPL15 RXRA SORT1 ATXN1 SCN2A SEMA3F ST3GAL3 SIX3 SLC17A1 SPI1
SREBF2 SRPK2 STAU1 NEK4 SULT1A1 SUPT4H1 SYT1 TCF4 TCF20 TEAD1 TEF TMBIM6 THRB UBE2D3 USP4 WNT3 WRN ZNF19 ALMS1 BRD3 ADAM12 KMT2D FXR1 CDK2AP1 TAF15
DYSF H2AC6 H2BC15 H2BC7 MAD1L1 PIP5K1B EEA1 BCAR3 CMAHP STK24 HAT1 CDC14B FAM193A SLC25A12 SKAP1 NCOA1 B4GALT2 GBF1 RAB11A DCAF5 LDB1 MTMR2 CPNE1 CACNA1I BSN
KALRN SYT7 MTMR4 SYNGR1 LARGE1 CACNA2D2 NREP TAOK2 NDST3 ZFYVE9 NRXN1 TGFBRAP1 RECQL4 MED26 MED27 AKAP6 CHST10 GOSR1 GDA RGS6 EIF5B DEPDC5 LRRC14 RIMS2 CEP57
DCAF1 ZNF536 IST1 IP6K1 ARHGEF11 ZEB2 POM121 SMG7 SNAP91 MRC2 RABGAP1L NR1D2 NAALAD2 TANK SLC17A4 LRPPRC PDIA6 FARP1 RBM6 RBM5 MPHOSPH9 FLOT1 DENND4A STAG1 NET1
CWC27 TRAIP DLEU1 PCGF3 H2AC5P BTN2A2 LRRN2 TOMM40 BAIAP2 COG5 NCOA2 OLFM4 ARFGEF2 CCT7 ERLIN1 IGF2BP1 IGF2BP2 GNB5 TBR1 OGA RAI1 ARPP21 SDCCAG8 WWP2 RAPGEF4
TRIM31 TRIOBP DNAJB4 BTN3A2 BTN3A1 BTN2A1 NISCH ATXN2L KLHL2 POU6F2 PPM1E ZNF365 EPN2 HABP4 SCMH1 MAST1 SORCS3 MYH15 IGSF9B RAB21 MAST3 PDXDC1 NMNAT2 DDN STAB1
RTF1 FAM120A PLCL2 PLCB1 PPIP5K2 TASOR DMXL2 TUT4 FNBP4 ARHGEF12 KCNH3 SF3B1 ABCB9 CORO1C PISD FLRT1 MTCH2 PRPF40B BACE2 PART1 SH2B1 MMACHC DNAH1 PPP1R16B AUTS2
RAB11FIP5 GIGYF2 TANC2 GNL3 SND1 PPA2 FOXP1 KCNH5 PCDH17 TNRC6A ZNF638 NKIRAS1 SPCS1 IFT81 MACROD1 SCG3 CTNNA3 TMOD3 TMOD2 UBN1 HOOK2 RMC1 PURG ANAPC4 FSCN3
SMARCAL1 ZFTRAF1 NTM TXNDC12 RMDN1 HSD17B11 PHF20 IP6K2 SFMBT1 DCDC2 HACD3 METTL13 PALS2 BCL11A ZFYVE1 LRP1B BRWD1 WNT4 ATAD2B DLL4 INO80 RRN3 RBFOX1 TET2 GIPC2
NDE1 DPP8 RNF43 CDKAL1 EXD3 ULK4 BANK1 CEP192 WRAP53 RBM23 PBRM1 EXD2 PI4K2B SMPD3 MAML3 ZNF823 ZNF821 GALNT10 CARMIL1 KIF16B AMBRA1 DDX27 VAC14 ATF7IP DEPDC1B
CACNA2D3 ARHGAP15 KMT2E SEPTIN3 TEX14 BBX CAMK1D ZNFX1 SLC4A10 AS3MT GATAD2B AMIGO1 NLN ARID1B GPR158 UNC79 PREX1 MRTFA FNIP2 PITPNM2 ZSWIM6 CADM3 INIP EXOC4 GAS5
SLC22A23 ZNF335 PRDM14 CLSTN2 ELSPBP1 SLC39A8 TINAGL1 NCAPG XPO4 IKZF4 CPEB1 CCDC136 CCDC14 LMF1 FBXL17 NT5DC2 PINK1 CENPBD2P CAMKV MAPKAP1 DHRS11 CENPO ARMH3 EFL1 FAM184A
TTLL7 CLIP4 RABEP2 CCDC134 MAP9 GGNBP2 ELOVL7 SEMA6D CSRNP3 THOC7 FER1L4 SPHKAP GKAP1 TSGA10 ARHGAP39 THSD7B OR5V1 OR12D3 SEH1L KATNAL2 ZMIZ2 CALN1 TTC29 IMMP2L SPNS1
QNG1 COA8 CYSTM1 MAML2 DOT1L TTBK1 HDGFL2 TUBA1C SPPL2A LINGO1 NFATC2IP SHANK3 NAV1 NAV2 ATP23 ZNF804A RFT1 NDUFAF2 SNX29 FOXP2 POM121L2 SGF29 GLCCI1 CSMD2 CCDC85A
TRMT61A PHACTR3 IP6K3 FAT3 HSF5 ATXN7L2 RFTN2 C3orf49 SGCZ RALYL MACROD2 CNBD2 CFAP251 PHETA2 LINC01104 FBXO41 ZNF385B LINC00691 CNTN4 IGSF11 SPMIP2 TTLL11 DENND5B WBP2NL LONRF2
ZNF800 ARID2 SLFNL1 CRTC2 SPRED2 KLHDC8B TAPT1-AS1 TSNARE1 REEP3 JMJD1C CCDC162P RNF182 THSD7A IL27 CADM2 LYG2 NEGR1 BLOC1S2 ACTG1P17 SAXO2 LINC00922 KANSL1 LINC01226 SYPL2 CYB561D1
LINC03122 SREK1IP1 LINC01299 RPSAP5 LUZP2 ANKRD45 ARSI PKD1L3 MYBPHL SH3RF3 MSANTD1 ZFP57 SOX2-OT FTCDNL1 USP50 STUM STIMATE GUSBP2 SBK1 CDHR4 ACTL11P VGLL3 ACP7 MIR100HG C12orf76
MIR137HG LINC01122 LINC02232 CASC15 VWC2L CFAP99 HCG17 DENND6B UQCC5 LINC00971 ZFAS1 PEF1 MIR9-2HG NPIPB8 NSFP1 FHIP1A SHISA9 TMEM170B MIR29B2CHG MAPT-AS1 SEMA3F-AS1 ZSCAN16-AS1 DPY19L1P1 LINC01502 CADM3-AS1
ACTG1P22 FOXO6 LINC00240 LINC01004 RPL30P11 LMCD1-AS1 STARD4-AS1 GAS5-AS1 ARL17B TSPOAP1-AS1 ADAMTS9-AS2 LINC01792 SLFNL1-AS1 STIMATE-MUSTN1 BORCS7-ASMT MSH5-SAPCD1 ZRANB2-DT LINC02607 LINC01358 LINC01470 EP300-AS1 LINC02466 SEPTIN4-AS1 LINC01572 LINC01917
LINC01149 DISC1FP1 LINC01876 MEF2C-AS1 LINC01422 LINC01427 RERE-AS1 LINC01414 NOVA1-DT LINC02210-CRHR1 DDN-AS1 LINC01982 LINC01958 LINC02609 LINC02057 AOX3P AOX3P-AOX2P LINC02335 LINC02055 GRM3-AS1
